Gene list: CHD7
Species: Homo sapiens
Database: Enrichr library Enrichr Submissions TF-Gene Coocurrence
Set type: genes that most often occur with a transcription factor in gene lists submitted by users
Resource: http://amp.pharm.mssm.edu/Enrichr

Genes (299):
JUN, TEAD1, CHD6, EFNB2, TRIB2, FRYL, KAT6A, FAT1, ABCA1, PKN1, ARL4C, CRIM1, ATP8A1, ITM2C, MAN2A1, NRP2, MED13L, SYNE1, HOOK2, TNS1, FRMD4B, ZEB2, APP, MYH9, DOCK4,
HOOK1, DUSP4, ADGRL2, PRRC2C, MYC, ATF3, ZFHX3, ANKRD11, EZR, DDR2, CUX1, CELF2, STAT3, PRKCE, TXNIP, ACTN1, PTCH1, MRTFA, MAP1B, UGCG, JUNB, AKAP13, SLC2A1, ITGA6, BCL2L11,
FOXN3, LAMC1, ARID1A, DUSP5, ID2, CADM1, ATP2A2, TCF7L2, ARID5B, PIM1, TRAF3, EGLN3, HSPA8, MEF2C, CDK6, DDIT4, KAT6B, MAP3K1, NAV2, SIPA1L2, MARCKS, SPATA13, KMT2C, CCND2, GNAS,
SVIL, SYNE2, POPDC1, MAST4, SETBP1, FLNB, DAPK1, RUNX1, SKIL, CA2, PROX1, ST6GAL1, PIGU, KLF6, FOS, ETS1, JARID2, RREB1, CELSR1, KIF5C, FOXO3, ANK3, PFKFB3, ACTB, DOCK10,
EFNA2, SERPINB8, SPTBN1, FASN, EPHA4, ST3GAL1, AGO2, FOXP1, UBR5, TCF12, AFF4, AKAP12, BAZ2B, BTG1, FRMD4A, ZFP36L2, EGR1, TRIB1, PLEC, ITPR2, NDRG1, GPI, PTPRJ, TMPO, CHD2,
TNS3, EZH2, DST, NOTCH1, TJP2, HNRNPU, SOX4, CCDC88C, NRIP1, DYNC1H1, SPEN, CITED2, FNDC3B, CLIC4, PDE4B, VCAN, RGS2, TOP2A, CENPF, AHNAK, SATB1, ETV6, UTRN, PRKCSH, BACH2,
CDKN1A, NOTCH2, FMNL2, SLC38A1, NAV1, NIPBL, SEMA6A, HIPK2, ZBTB16, LCOR, HHAT, FGFR1, MACF1, KIF1B, CEMIP2, HES1, CHD9, NR2F2, FANCA, MKI67, FOXO1, MSI2, SH3PXD2A, SOCS3, TLE1,
ALCAM, ZFP36L1, ROBO1, IRS2, AFF1, BCL6, FOSL2, MYO10, ZMIZ1, HIF1A, PRG2, PSD3, NUP210, TLE4, DNMT3A, POLR1G, BPTF, ZSWIM6, CYFIP2, BCL2, ARID1B, RORA, ATXN1, PABPC1, PITRM1,
FZD9, LRIG1, KLF4, IQGAP2, PIK3R1, TANC1, HECA, NFIB, SMARCA2, FGFR2, ZNF462, PREX1, IGF1R, KLF3, MYH10, NFIA, DHX15, AUTS2, CXCR4, SLC4A7, TET2, TRPS1, BTG2, ENC1, ANK1,
CD44, SGK1, KMT2A, RERE, TRIO, MAP4K4, NEDD4L, LRRFIP1, CCND1, MTSS1, TINAGL1, AURKB, JMJD1C, DLC1, VIM, NR3C1, FKBP5, DUSP1, DPYSL2, TIAM1, GSE1, PTP4A3, NFAT5, ASAP1, DUSP6,
SMIM29, VEGFA, NCOA3, SRCAP, CREBBP, SORL1, WNK1, MYCBP2, TNRC6B, PRKCA, NFIX, PDE4D, RHOB, HIVEP2, ZMYND8, BAZ1A, KDM6B, LMNB1, CHEK2, BCL11A, SORBS1, TCF4, THBS1, LIFR, SRRM2,
CASZ1, ABLIM1, PRNP, PHLDA1, EP300, EPRS1, TBL1XR1, SMAD3, BHLHE40, NCOR2, PXDN, ETS2, CACNA1A, ITPR1, PALLD, IVNS1ABP, SMAD7, CHD4, MTUS1, CTDSP2, ZBTB20, LPP, PDPK1, JAG1
